Organism: Homo sapiens
Source: Alliance of Genome Resources disease annotations
Evidence codes: IEA electronic annotation

Associated genes (2):
- TLR4 (toll like receptor 4): marker via orthology, IEA based on Tlr4 (Rno)
- TNF (tumor necrosis factor): marker via orthology, IEA based on Tnf (Rno)

Disease: hepatorenal syndrome
An acute kidney failure that is characterized by severe renal vasoconstriction.
Identifier: DOID:11823
Parent terms: is a syndrome; is a acute kidney failure; is a liver disease
